Transcription factor: ONECUT1 (one cut homeobox 1)
Species: Homo sapiens
Database: ChEA3, ReMap ChIP-seq library
Content: genes near the strongest ChIP-seq peaks of the factor, merged over experiments

Putative targets (1453):
FGA, FGG, ONECUT1, FGB, LRAT, PROX1-AS1, CPB2, MIR1469, PROX1, CP, MT-TR, MT-ND3, MT-ND4L, MT-TG, MT-ND4, MT-TH, MT-TS2, MT-TL2, MT-CO3, MT-ND5, MT-ATP6, MT-ATP8, MT-TK, MT-CO2, MT-TD,
MT-TS1, RIC8B, MT-CO1, MT-TY, MT-TC, MT-ND6, MT-TN, MT-TA, MT-TE, MT-CYB, MT-TW, ZFHX4, MT-ND2, FLRT3, MT-TM, MT-TQ, NR2F2-AS1, MT-TI, ONECUT2, ZFHX4-AS1, MT-TT, MT-ND1, MT-TP, RNU1-70P, MT-TL1,
NR2F2, MT-RNR2, MT-TV, PLRG1, CLDN1, CLDN16, MT-RNR1, SLC2A2, MT-TF, LEAP2, IKZF2, PDZD8, GDF9, UQCRQ, LRIG1, CXCL2, PDGFC, RNU6-228P, GPAM, RAD23B, MTSS1, FIGN, RN7SL398P, LINC02015, MTHFD2L,
ADGRG6, SNAP25-AS1, FGL1, PCK1, OSTF1, ESR1, NMRK1, RPGR, SMC4, IFT80, PCM1, HPGD, RN7SKP223, RNU6-128P, PTP4A1, RNA5SP192, NDFIP1, TTR, FMR1, FMR1-AS1, MYOM1, TTPA, AHR, ATXN1, MIR122,
RN7SL551P, CPEB4, SOX5, ARPP21-AS1, GAREM1, IL15RA, RNU6-1285P, WDR7-OT1, CCDC50, SLC38A4, UTS2B, PGCKA1, ACAA2, SNHG22, SCARNA17, MIR15B, LINC01554, OTC, MIR16-2, MIR3140, RBFOX2, PKP2, AFP, MBNL2, SALL1,
PAQR9-AS1, MEIS1-AS2, LINC01953, FOXA2, TACC1, SNORD74B, TMEM14EP, MLIP-AS1, ZCCHC2, MGST1, LINC00261, MAP3K20, TAT, MRTFB, HGD, RN7SKP296, ATP1A1, SCGN, PAQR9, MLLT10, DLEU1, FOXN3, RN7SKP107, AK4, DSG2-AS1,
MEIS1-AS3, MEIS1, HABP2, U2SURP, CASP2, MIR125B2, CYP7A1, PLOD2, PON2, RNF113B, FNDC3B, SKIDA1, HES1, MMP14, RFC1, FAT4, HJV, KLF3-AS1, DPYD, NEK10, DLD, HOXA-AS2, RAP2C-AS1, KLF6, RN7SL535P,
KLF3, HOXA2, TMEM139, CDC50B, RN7SL215P, CD2AP, EEPD1, SIAH2-AS1, SNORD28, SNORD27, SNORD26, MIR620, SNORD25, TSPAN5, SNHG1, DUSP6, SNORD30, SLC3A2, MIR6843, SPINK1, SNORD22, TXNIP, CAMK2D, PCDH17, TEN1,
TEN1-CDK3, MBNL1-AS1, AGTR1, ACOX1, RAP2C, HMGCS2, IL6ST, AASDHPPT, KBTBD3, F11, PJA2, C8A, TTC6, HHEX, ADH4, RPPH1-3P, BAMBI, FOXA1, DENND4A, SLC17A2, CLU, SIK2, HOXA1, SIAH2, ZNF608,
HOTAIRM1, EPHA7, ZBTB20-AS3, MIR5591, MIR21, ZNF516, H2BC7, H2AC7, H4C1, ZNF516-DT, TMSB4X, SLC43A3, ITIH2, SLC25A25, NAIF1, H4C5, H3C1, TECTB, MIR4654, RNU6-142P, H3C4, VNN3P, VWA8-AS1, IRF2BP2, PDK4,
MYLK-AS1, RUFY3, MGST2, HACD2, AMOT, KLB, GRB14, RNU6-784P, ANG, RNASE4, MIR148A, RNU6-520P, LINC02240, ZNF462, NAA20, H4C2, RNA5SP333, SAA2-SAA4, SAA2, ARID5B, BAIAP2L1, H1-1, WDR74, RNU2-2, USP9X,
DPYS, ZBTB20-AS2, FOXP2, FAM50B, RN7SL481P, BBX, PAPSS2, SPTSSB, KIFC3, UTP3, AGT, CCDC18, TFPI, TAT-AS1, TMED5, MMADHC, TMT1A, ATF7IP2, RNU6-194P, CCDC198, USP3, H4C11, H2AC14, SLC19A2, H2BC14,
TMPO-AS1, TMPO, RNA5SP341, ANGPTL3, PPP1CC, CXCL6, RNU6-953P, ZNF19, SAA4, RN7SKP256, HNF4G, LINC02398, HBP1, VWA8, MIRLET7A2, NFIA-AS1, CFH, PLIN2, ARRDC3-AS1, LIMD1-AS1, MIR4796, SACM1L, RNU6-887P, CRP, ACVR1,
RN7SKP259, ARID2, RN7SKP8, PPP1R3A, ITPR2, PHIP, UPP2, ARRDC3, LINC01708, H3C10, XPA, AKR1C3, LINC02097, NSUN6, ARL5B, H4C4, SPRED2, RASA1, ALDH3A2, TMEM59, MIR4729, TCEANC2, LINC00671, HOXA-AS3, G6PC1,
SH3BGRL2, CFDP1, LINC00184, RN7SL629P, MRPL52, H4C12, RNU6-450P, MIR4781, SLC7A7, RNU6-1249P, H2BC8, H3C2, HIGD1C, GREM2, RNU2-39P, TSHZ1, H2AC8, DCAF6, SMIM13, MIR583, TENT5A, ANXA5, AIG1, BFSP1, RN7SL266P,
RNU6-1061P, HOXA4, TP53INP1, MIR30E, FMR1-IT1, RNU6-287P, H2AC13, PF4V1, SREBF2, MPC2, CLRN2, SUCNR1, PTGR3, CYP3A5, RNU6-1067P, H2BC13, SMLR1, BARHL2, HEY2, RNA5SP44, DSTN, LINC02490, FGGY, LINC02453, RNU1-93P,
H2AC4, RNU6-1081P, RNA5SP160, LYZ, MIR1915HG, RNU7-195P, RNU6-716P, ADCY10, WLS, ARPP21, PCTP, SLCO1B3, APBB1IP, KRT222, LNCNEF, RNU6-971P, ELOVL6, RNA5SP335, RN7SKP237, QDPR, LPXN, JADE1, PATJ, MIR30C1, KLHDC10,
TPST1, ZFP91, MIR1915, ZFP91-CNTF, LINC01354, CD36, DOK4, RANBP3L, H2BC15, KAAG1, CREB3L3, CFAP20, IGFBP1, LINC02526, MIR548A3, HNRNPLL, H2AC15, WWC2-AS1, ALDH2, C3orf85, APOA4, GOLPH3, MORC1, CCDC38, PHTF1,
NADK2, LINC02410, A1CF, AMDHD1, SHROOM1, MIR100, NR2F1, NKX1-2, SH3D19, RNU6-609P, SCARB1, MIR2276, MTUS1, NR2F1-AS1, DCDC2, PRIM1, UBL3, MAT2A, RNF103, CHPT1, ANKRD11, TIPARP-AS1, SAA1, CAPZA2, POU3F2,
HSD17B6, GLRX, SPG7, YAP1, TIPARP, JCHAIN, OIP5-AS1, PRKAR1A, RNA5SP334, PON3, SLC38A2, MIR3170, ERICH5, HTR2B, NAA16, MIR6715A, DYDC2, GATA3-AS1, RNU6-117P, TMEM125, NRP1, P2RY1, GATA3, NHERF1, MIR3615,
REG4, WDR59, ZNRF1, C4BPA, SCML4, SERPINB8, HIVEP2, LINC01705, ARF6, SLC17A3, TMEM212, ABCA6, RN7SL184P, RNU6-927P, SERINC1, ZNF507, RN7SL602P, LINC01818, PKIB, MIR3923, PALMD, RNU6-606P, NAV2-AS2, RNU6-454P, SLC7A2,
CLINT1, RNU1-138P, TSHZ2, FOXP1-IT1, ADH1B, SHROOM3, GSR, CNIH1, CHST9, PIK3R1, RNU6-189P, RNU1-75P, EBNA1BP2, SLC30A10, DLGAP1-AS2, DACH1, TET2-AS1, RGMB, RTN4RL2, EXOSC8, GATM, AFG2B, ZCCHC10, MIR548H1, BCL6,
ALG5, OAT, MANEA-DT, MANEA, TCIM, CYP3A43, BLID, APOB, ACSS3, GGCX, VAMP8, CSRNP1, EGFR, MIR618, MRPL19, PSMD1, RNA5SP338, LINC02028, PROSER2, ACOT12, MET, ZBTB33, LIN7A, RIOK2, ATXN10,
CXCL1, MIR8063, SH3BP5, SCARA3, LDLR, TOM1L1, GDF15, RN7SKP69, BHMT, RNU6-7, USP47, MIR612, MAP3K2, RNU6-8, SLC40A1, NUDT3, LRP10, RFX6, H2BC3, ALG9-IT1, RNU1-73P, CASC19, FMO4, KLHL1, RGMB-AS1,
LINC01780, KMT2E-AS1, KMT2E, SERPING1, ATP13A3-DT, FOXP1, DUSP1, MAT1A, NR5A2, LINC01004, ACSL5, UBXN8, NEAT1, ZFP36L1, DHX8, H3C3, C4BPB, ERCC1, IGFBP5, CDH2, CDH10, SENP8, MIR4450, CDC50A, IL1R1,
ZFPM2-AS1, LINC01798, ATXN8OS, NAV2, CCSER2, PHLDB2, RNU6-391P, TMEM69, TM2D1, CMTM8, PPP2R5A, COX7A2, RN7SL1, RNY3P2, TMEM245, NAV2-IT1, MAPRE2, LINC00427, BACH2, CCDC68, CNOT6L, TNFRSF10A-AS1, SNORA108, DTX4, PLSCR4,
GPBP1L1, MBLAC2, RNU7-14P, RNU6-692P, TMED7-TICAM2, PDZK1, H3C6, RNA5SP145, PHLPP1, MAN1A2, GRAMD2B, RNU6-645P, IGF1, FLNB-AS1, NINL, PALM2AKAP2, ALX1, APOC3, STX5, ALDOB, TET2, AOX1, PDE7B, C8B, PPP2R1B,
TRIB1, TMED7, RNU6ATAC9P, MED13, LECT2, HP, RMND1, LHPP, LINC01132, DCPH1, SIRT5, TOB1-AS1, MIR6883, PRPF4, MIR3189, POLR3G, RNU6-247P, RNY4P17, SAMHD1, CENPN, ALG14, MIR2682, NCOA4, APCS, RNU6-166P,
LINC01620, SLC13A5, ACBD5, CDC26, TMEM105, ETS2, RNA5SP110, RPL15, ZNF281, MIR4491, AMACR, AHSG, YEATS4, NTN4, TOB1, LINC01908, HEXIM1, SLC22A2, GRIA3, CYB5A, TOP2B, APOA5, MIR4442, RNU6-522P, HAO2,
FAM111A-DT, RN7SL121P, MIR137, CHP1, CCNB1IP1, CBR4, ZFX-AS1, RPF1, HAO2-IT1, CUX1, EXD1, FAM111A, RBMS1, ELL2, FOSB, MYO9A, AKR1C2, AGBL5-AS1, LINC02388, LAP3, ZFX, PPP1CB, RNA5SP121, RNY4P34, RNU6-1282P,
EPB41L5, SPATS2L, GTF3C6, SOX2, FPGS, UGT2B7, RNA5SP163, UGP2, BCHE, HEXIM2, TTC1, LINC01817, NCOA7, BCL11A, EFNB2, MAOA, CFAP69, GATA6-AS1, GATA6, PBRM1, STAT4, RNU6-570P, CITED2, COBLL1, SEBOX,
TBX3, NFKBIZ, LINC01806, HIVEP1, ABHD13, LIG4, LINC00309, RNU6-894P, RNF43, LINC02037, PER1, FNIP2, SLC28A1, AMBP, B4GALT1-AS1, MIR1208, ABCA9-AS1, MIR29B1, IGFBP3, POLR2C, RNF125, SARM1, B4GALT1, ARHGAP5-AS1, GUCY1B1,
POLR3GL, LINC02258, ARHGAP5, KATNAL1, TMEM74, ANKRD34A, MIR181A2HG, RNVU1-6, AGMO, PNRC1, H4C8, LRR1, ATRN, BNIP2, ID2, RNU6-1195P, SESN3, H1-2, MAF, RSPRY1, RN7SKP115, PSME3IP1, A2M, GOLGA4, RNA5SP182,
CDC42BPA, LOXL4, LINC02036, CLCN1, PCDH9, EVX2, ETV6, MIR3692, DHODH, ATP7B, MGST3, RHOB, GNL3, RNU6-838P, NOX4, GCLM, LINC01719, AGBL5, BHMT2, ALG11, RPS29, LINC00881, TMEM214, MN1, DHCR24,
TGIF1, VTN, TMEM246-AS1, COL12A1, MIR29A, IFNAR2, RNA5SP292, NADK2-AS1, RNU6-1120P, C11orf52, SULT2A1, TDRD7, GSE1, ARL14EP, DENND1B, FURIN, EBAG9, ABCB4, DTD2, REPS1, AFM, PRG4, JAK1, SLC4A4, SMURF1,
TMPRSS6, DHRS7, USPL1, RNA5SP450, HMGB1, CER1, PRKCA-AS1, RNU7-37P, RNU6-564P, CRYAB, BOD1L2, CDO1, RBP4, KIF12, NRBF2, CTAGE1, MIR137HG, LINC01491, NR0B2, LUZP1, TMEM169, ID2-AS1, RNF215, ACVR2A, MIR4723,
SMIM36, SNRPD2, QPCTL, RNU6-545P, SERPINA9, TGM2, PPP1R21, SMAD5, LRRC8D, TM4SF1-AS1, VNN1, RN7SL706P, CUX2, AGBL3, TM4SF1, BMAL2, CTCFL, MAN1A1, RNA5SP195, SNORD126, ALB, HOXD13, LINC00426, PECR, MIR4297,
TRIM55, ZNF652, IRS1, SNORD19, EPAS1, DIXDC1, RNU6-581P, GRHPR, AGBL5-IT1, SGIP1, SMAD5-AS1, ZNF292, TM7SF3, RN7SL148P, RAP1B, RNA5SP159, ACVR1B, CXXC4, CMBL, RN7SL126P, NFIL3, MIR26A1, PPM1N, CLMN, APP,
MIR548Q, BDH1, AMY2B, TNFRSF10D, RN7SL363P, RNA5SP277, TEX47, RN7SL834P, ZRANB1, TDRD15, ZNF398, APOBEC4, ZNF425, SRSF7, GEMIN6, NAV2-AS5, ATP13A3, MIR548AX, RNU5A-8P, RN7SL521P, RNU6-145P, ASPA, WWC2, SNTB1, WWC2-AS2,
NAV2-AS4, HSDL2, TRANK1, RGL1, ARPC5, LINC01018, SNORA50C, SGCE, UGDH, UGDH-AS1, PEG10, SNORD104, SNHG25, VAPA, RNA5SP351, PPP1R15B, GALM, CDK6, LINC00862, POU4F1, VMA12, YTHDC2, CPVL, RNU4ATAC15P, EPC1,
POLDIP2, MIR3174, ZPBP2, ABCA8, PLEKHA5, RN7SL108P, SETD1B, RIT2, LINC01108, SNORD19B, RAB20, MIR548D2, ABCA1, RTKN, RNU7-46P, MTAP, LINC01089, LINC02432, SHH, LINC01526, ELOVL2, PEX13, RN7SL653P, CCDC178, LINC02127,
LURAP1L-AS1, C2orf72, BCO2, WIF1, LINC02489, RHOF, PUS10, MIR3688-1, LINC01243, PLD1, RASEF, LMOD2, LINC01485, DEPDC1B, RN7SL302P, RN7SL336P, MYH9, CXXC4-AS1, RN7SKP204, PPM1D, DCAF8, MTMR11, RNU7-12P, HOXD12, LINC02067,
ELOVL2-AS1, C1QTNF3, CPM, TUBGCP3, MIR4439, MATR3, SIL1, INHBA, TFR2, FAM171A1, EFHC1, ZPR1, LAMTOR1, TAAR2, RN7SL505P, RNU6-524P, GPR171, RN7SKP283, RNY1P16, RNU6-1152P, MRPS35, CEP55, MTFP1, SAMD4A, ITGAV,
VEZF1, HSPB2-C11orf52, LINC00880, PRELID2, SORL1, PPP1R3B, SMAD7, NAA30, TAOK3, GNAO1, MYL12A, RNU6-530P, SLC7A11, SLC25A33, SNORA79B, KCNJ1, HMSD, DAPK1, RNA5SP491, CREB3L1, RNA5SP48, MTFR1, TMEM100, MIR6076, MIR6822,
FBF1, ELP6, MCTS1, TRIM44, BBS5, CD302, LINC02029, HACL1, HSPB2, TANC1, ADD3, OSR1, CBX3, FAM91A1, CBFB, EID1, SCML1, STEAP4, GLCCI1, SNORD69, GPD2, RNA5SP278, LRRC25, EIF4G2, RNU6-200P,
DLAT, ARRB2, RNU6-408P, SNORD97, GSTK1, HNRNPA2B1, TMIGD1, SDCBP2-AS1, SCAF4, BTD, BAHCC1, SLAIN2, TGFB2-AS1, CERNA1, MIR3199-1, PITPNB, TTC28-AS1, CHMP4C, TM9SF3, PM20D2, RFC2, TGFB2, MPZL1, CDK3, HPX,
GPC6, ZFAND1, DMRTA1, LINC00477, DLGAP1-AS1, RN7SL681P, RNASE8, MITD1, MRPL30, NOCT, BASP1-AS1, INO80B, RNU6-1144P, SPHAR, C1S, LINC01014, ABLIM2, SIK3, INO80B-WBP1, RNA5SP146, BKGD, DDIAS, SCN9A, G3BP2, FRK,
USO1, CLPX, MIR4740, NCMAP, PIP4P2, MAP3K21, IKZF3, HSD17B2, AKIRIN1, TMEM126A, EBF3, SERPINA11, APOA1-AS, SLC38A11, GAB2, TLE1, RN7SKP230, GSPT1, TJP2, RN7SL605P, SMARCA1, MEIS2, ABLIM3, EFR3A, RN7SKP170,
RNU6-406P, TMCO6, RASSF6, IGF2BP1, MAP10, MYO1E, RN7SL2, LINC01900, FHIP2A, FAM81A, CXCL3, BLNK, MED1, ABCB11, H1-0, ADORA2A-AS1, RNU2-61P, HOXD11, SNORA70G, RN7SL47P, SPATA22, TCAF1, AFG1L, LINC01482, UTP14C,
IGF2BP3, TIMM10, TMEM126B, MYOF, PON1, MAB21L2, UGT1A3, VSNL1, BMP2K, DOP1A, RNY3P14, SEMA4B, MLIP-IT1, MIR3161, BDH2, RBP1, ITIH1, PAK1, MIR3960, MTARC2, MIR6886, LINC02413, RN7SKP245, NAA15, RNU6-402P,
ITGB1, NT5DC3, CRADD, DCAF8L2, CDC73, NDUFC1, MIR5702, SLC30A1, UGT1A1, CDK9, RNU6-1079P, CYFIP2, LINC00641, MAN2A1, DLG2, MIR2117, HTR1D, CYP2C8, ARHGEF37, CDK12, RN7SL801P, ATOH1, ZFP36L2, CD14, MIR5590,
RNU6-1299P, PLPP6, LBR, CXXC5, MIR2117HG, CAT, PSAT1, SSH1, PLK2, GCAT, LINC02397, RNF144B, UPB1, KLHL2, PELO, CSNK1A1, ITGA1, TLE4, SLC10A1, RNU6-742P, RN7SL141P, MIR5188, LINC01126, LMO4, STAG2,
CYP1B1, RTN2, LIX1L, BEND3, TBCEL, SLC22A1, ANO6, KMT2A, PLCD3, PELP1, ACMSD, COL5A2, ATP1B1, H2BC10, ERVFRD-1, ABCC11, ADH1C, RNU6-344P, FAM8A1, CADM2-AS2, SPATA6L, FARP1, NR3C1, CPNE8, RN7SL130P,
RNU2-34P, SEPTIN2, SERPINA3, TMEM192, MIR30B, RNF13, IL21, IL21-AS1, CRACR2A, CECR9, PPTC7, SLC31A1, SDCBP2, SNORA40, LINC02013, RPF2, TMEM167A, AMELX, RBM12B-AS1, ZNF710, UBE3D, WASL, LONP2, RNA5SP216, RBM12B,
MIR8079, FKBP15, RASSF5, TAX1BP1, MIR92A1, RNU6-61P, CCDC158, XRCC4, SPART-AS1, CSRNP3, ANAPC15, MMD, MIR6810, VAMP2, ACBD4, HSD17B11, MIR19B1, SRPX2, H3C8, MIR505, NNMT, ADAMTS6, AADAT, UVRAG, RNU6-702P,
MIR20A, DAO, SSR3, KCNQ4, ENSA, ACTN4, PC, WBP1, MIR30D, TTPAL, GNA13, RNA5SP105, LINC00626, OXSR1, PROC, MED21, RPPH1, UGT1A4, KRAS, CXXC5-AS1, HDLBP, ZFAND3, MIR19A, ETNK1, LINC01671,
CYP27C1, GOLIM4, GAPVD1, ADCY2, ZBTB16, LINC01173, SUDS3, DYNLT3, INSIG2, CNTN6, PARP2, SNRPG, ECHDC2, RN7SL734P, SCP2, MIR18A, MIR1304, CERS6, GRHL2, LINC00466, ZBTB38, SNORA18, IRF2BPL, NUP88, PLN,
RAPH1, MIR17, SGMS1, TMEM25, ARHGAP12, AOPEP, RNF113A, EMG1, RPAIN, MIR4757, DUSP10, LINC00845, LINC01148, SNORD5, LINC02493, SGMS1-AS1, SEMA3D, MIR3685, CCDC140, GPC6-AS2, RN7SL63P, HOXA5, APOA1, RNU6-808P, MIR331,
NDUFA1, FETUB, RNU6-415P
